Organism: Homo sapiens
Source: Gene Ontology annotations
Aspect: molecular function
Evidence codes: EXP inferred from experiment; IEA electronic annotation; ISS sequence or structural similarity

Genes annotated directly (1):
- TTLL7 (tubulin tyrosine ligase like 7): enables, EXP PMID:16901895; EXP PMID:25959773; IEA

Genes annotated directly: enables, ISS; IEA (4):
- TTLL11 (tubulin tyrosine ligase like 11)
- TTLL4 (tubulin tyrosine ligase like 4)
- TTLL5 (tubulin tyrosine ligase like 5)
- TTLL6 (tubulin tyrosine ligase like 6)

GO term: protein-glutamic acid ligase activity, initiating
Catalytic reaction: ATP + L-glutamate + L-glutamyl-[protein] = ADP + H+ + L-gamma-glutamyl-L-glutamyl-[protein] + phosphate.
Identifier: GO:0106437
Parent terms: is a protein-glutamic acid ligase activity
